Set: collagen and cuticulin-based cuticle extracellular matrix (GO:0060102)
Species: Caenorhabditis elegans
Database: WormEnrichr library GO Cellular Component AutoRIF
Set type: genes linked to the term through PubMed papers that mention both

Genes (36):
dpy-13, fkb-4, mlt-7, fkb-3, sqt-2, phy-2, col-13, atn-1, adt-2, fkb-5, tpst-2, dpy-18, nex-3, pdi-3, dpy-11, nex-2, dpy-3, bli-3, sta-2, elt-3, col-19, col-41, elt-1, dpy-7, pdi-2,
dpy-17, rol-6, skn-1, tpst-1, tsp-15, dpy-5, sqt-3, duox-2, nex-1, col-12, dbl-1
